Hidradenitis Suppurativa
Homo sapiens, Comparative Toxicogenomics Database

Identifier: MESH:D017497

Marker or mechanism genes (5):
- NOD2 (nucleotide binding oligomerization domain containing 2): PMID 27106250
- MEFV (MEFV innate immunity regulator, pyrin): PMID 27106250
- NLRP3 (NLR family pyrin domain containing 3): PMID 27106250
- PSTPIP1 (proline-serine-threonine phosphatase interacting protein 1): PMID 27106250
- GJB2 (gap junction protein beta 2): PMID 16172043
